GO term: negative regulation of NLRP3 inflammasome complex assembly
Species: Canis lupus familiaris
Database: Gene Ontology annotations
Description: Any process that stops, prevents or reduces the frequency, rate or extent of NLRP3 inflammasome complex assembly.
Identifier: GO:1900226
Synonyms: down regulation of NALP3 inflammasome complex assembly; down regulation of NLRP3 inflammasome complex assembly; down-regulation of NALP3 inflammasome complex assembly; down-regulation of NLRP3 inflammasome complex assembly; downregulation of NALP3 inflammasome complex assembly; downregulation of NLRP3 inflammasome complex assembly
Parent terms: is a negative regulation of protein-containing complex assembly; is a regulation of NLRP3 inflammasome complex assembly; part of negative regulation of inflammasome-mediated signaling pathway
Regulates: negatively regulates NLRP3 inflammasome complex assembly
Aspect: biological process
Evidence codes: IEA electronic annotation

Genes annotated directly: involved in, IEA (12):
ABHD17A, ABHD8, CARD8, CPTP, FAM120A, FBXL2, MEFV, NLRC3, TREM2, TRIM65, ZDHHC12, ZNFX1
